cellular response to oxidative stress (GO:0034599)
Caenorhabditis elegans, WormEnrichr library GO Biological Process GeneRIF

Set type: genes linked to the term through PubMed papers that mention both

Genes (36):
glb-5, hlh-30, elt-2, exo-3, glit-1, cps-6, prmt-1, mir-60, pch-2, tald-1, ire-1, daf-16, skr-1, mtcu-2, cep-1, wdr-23, mtcu-1, bli-3, let-7, memo-1, akt-1, trx-1, trt-1, efk-1, fmo-2,
osm-11, crt-1, brap-2, riok-1, mttu-1, elt-3, skn-1, npr-1, atfs-1, clk-1, prmt-5
